Endothelial Cell Brain Human
Homo sapiens, Enrichr library CellMarker 2024

Set type: marker genes of a cell type
Resource: http://bio-bigdata.hrbmu.edu.cn/CellMarker/

Genes (26):
ABCB1, ABCC1, ABCG2, ADGRL4, APOLD1, CAV1, CD34, CDH5, CLDN5, CLEC14A, DCN, ERG, ESM1, ETS1, FLT1, ICAM1, IFITM1, ITM2A, MCL1, OCLN, PECAM1, PRKCH, TM4SF1, VCAM1, VTN,
VWF
